# NCI-H446

Organism: Homo sapiens
Source: Harmonizome dataset Klijn et al., Nat. Biotechnol., 2015 Cell Line Gene Expression Profiles
Set type: cell line
Association: gene-cell line associations by differential expression of gene across cell lines
Measurement: gene expression by RNA-seq

disease: carcinoma; small cell lung cancer (lung primary) (Cell Line Ontology, CLO_0008088)

High expression (1140):
BOC FDXR ADGRG4 NFIB TSPAN18 FUZ MUSTN1 ATOH8 STIMATE-MUSTN1 KPTN IFT70B VRK2 TTC28 PAX6 TSPAN17 PHEX ROBO3 TCAP DHX34 FOXO6 MAN1C1 E2F3 KIAA1614 ADGRB2 PRR3
NEO1 MAST3 IPO4 RASL11B GRIN2C MFAP4 ZMAT5 NUP62 CARMIL3 BRSK2 CDC6 TEDC2 CHERP PLEKHA6 GPR68 RBM10 PPP3CA ALX3 PPP3CA-DT HNRNPL SLC8A2 C1QL1 LRRC47 ZNF324B PRDM11
PIK3R2 WDR18 FEM1A CABP7 B3GAT2 KIF1B C1QL4 MDGA1 NEURL4 GRWD1 KLHL26 PPP5C CACNA1C CSDE1 TNIK TMEM145 FARSA CTU1 C19orf44 ENC1 MCOLN1 ADAM11 ZNF428 ZBTB18 SRRM5
DISP2 MED16 NOC2L SIKE1 POLR1E LINC00652 MLLT1 TMEM59L PRMT6 MAPK7 MIR1204 TUBA1B PRPF19 GPR156 TAF6L NCOR2 BOLA3-DT LRP8 SYMPK SOCS2 CAPN5 RCL1 HAUS7 CELF1 WRAP73
NCLN SELENON THOC5 TBX1 NKAIN1 PTPRS MORC2 MVB12A HNRNPM SKI SAMD11 DAGLA PHRF1 PVT1 ZBTB17 GNA11 PTK7 CPSF7 SOX12 LOC284600 GNL3L GPRIN1 TMEM198 CTXN1 MEN1
NFIC ASTN2 NOL6 AHDC1 FANCF ROBO1 TBC1D24 ZNF473 MTCL1 CDC34 DNAH2 UNC13A KHSRP CPT1C COLGALT2 SH3PXD2A PDE2A CHRNB2 MTDH CLSTN1 MAST1 ARMC6 KLHDC3 ECSIT ZNF593
KCNAB3 DDX49 KLHL29 RERE ZFHX2 UNC79 PIK3R3 TRIM33 FZD7 TP53I11 TTC28-AS1 RTN4RL2 LOC145783 IRGQ RTN2 CHD8 GEMIN8P4 BICRA NOL9 HNRNPU POLRMT HIRIP3 EHMT2 ELOF1 RIOX2
APC2 DMAC1 CHAF1A WARS2 HAUS5 SF3A2 GPR162 TUBB ZNF284 TOP3A CRLF1 HSPA12B PRR19 NDUFS7 KDM1A TRIM28 CRYBG3 RBFOX3 SAFB RNASEH2A DPH2 POLD1 SV2A COCH PPP2R5D
PAFAH1B3 CELSR2 ASPHD1 ITGA7 GSK3A CKB PWP2 FAM89B POLR3D DOT1L HDGFL2 PHOX2A KCNQ4 KLHL17 SESN3 STX6 PTBP1 TIMM13 PFAS MANEAL ATXN7L2 WDR3 INCENP MAPK8IP2 MPND
APP HDHD5 SUPT6H MAP2 NAPA GMEB2 LENG1 FAM167A KCNH4 UBE2M RNASEH2C PIANP KAZN SCLY BRF1 SFPQ ZDHHC21 CLPB ZPR1 DPF1 SF3A1 TMEM151A QTRT1 ILF3 TIMM29
GATAD2A TP73 KLHL25 GADD45GIP1 MEX3B NAT14 SPC24 VARS1 FAM131A THTPA ATP6V1G2 ATP13A2 CDK2AP1 ETV2 KRI1 LOC100506071 NAV1 SHF URB1 BRSK1 TMEM201 TPTE2P5 EPHA4 SEMA6C TLE5
CRACD SIN3B RAB3A ZNF574 ZNF74 GRIK5 GTPBP3 MARCHF6 RANBP3 B3GNT1 SPEN B4GALT2 RPS6KL1 CCDC124 MAML3 PPAN UBE2J2 AP3D1 CRTC1 ATP1A3 NPTXR NAV2 NDUFB11 APOL4 PLPPR2
STRN4 ACLY DOC2A CPE ELOA FBXO46 PUM3 ZNF219 INO80E MYPOP MAP1S TIMM8A POLR1A BOP1 PRDM12 AUTS2 SYT2 REXO1 TLCD3B CCDC106 PFN2 TMEM160 FOXO1 SYN1 TRMT61A
MAP3K6 TUBA1A RUVBL2 UBR4 FLJ22184 IRF2BP1 ZC3H4 RTEL1 ZNF512B MAPK8IP1 POLR2E KBTBD6 ITPKB FAM234B RALGAPA2 ZNF496 TRMT2A VPS16 SGTA AGPS ADPRS AMBRA1 ANKRD13B FAM168A TSPAN12
CBX2 ACAP3 LDLRAD3 CCSAP PATZ1 MIEN1 LIN7B PPAN-P2RY11 LZTR1 RPS6KA5 MAPT RASL10B GXYLT2 TBC1D25 SKIDA1 MFN2 ANO8 PHTF1 GRIN3A GFOD3P KCTD14 NRAS ESS2 LOC646903 RBM14
SEPTIN5 PIAS4 CDKAL1 CNIH2 ENO2 PGAP3 GAMT NDUFB7 MIR4749 POLA2 ASCC2 RAB2B SDHAF1 EWSR1 MLLT11 NDUFA6-DT PRPF6 CLPP THAP7 CHD5 FZR1 APBB3 CIRBP INTS11 FEN1
TLE2 PTOV1 JPH4 DVL2 PTGFRN FOCAD PODXL2 NGFR HCFC1 PRKDC SEPT5-GP1BB GRK3 BSN ERF EEF2 NUDT3 ASIC1 INTS1 ZNF579 USP11 ADAMTS4 MAP3K15 MTMR3 PIH1D1 RBM14-RBM4
UBE2O DDB1 PES1 NOPCHAP1 DOHH FDX2 ZNF324 PDZD4 FANCL MIR4728 AMOTL1 ERBB2 PRR12 MTA1 MRPS26 PPIL2 CHD4 MIR4745 CXXC5 ARL10 ARMCX5-GPRASP2 SLC29A2 EPN1 SYBU PLCB1
PRRC2A SYP CBFA2T2 CBX8 DHPS CSTF3 ABHD17A MBD3 UBAP2L DNMT1 DPF2 FAM171B GRAMD1A XXYLT1 RFX3 UBOX5 MIDN WDR46 ZIC2 FRS3 TIMM8B ARID1A DYNC1H1 IER5 NFYA
SENP3 SMAD9 SLC39A3 PLCG1 CAND2 POGK SAC3D1 STRIP1 MTA2 SEPTIN3 SOX4 CPLX1 DCLRE1B GPS1 SPINDOC CNOT3 WDR97 MESP1 DNAJC6 ARRB2 SIRPA SNRNP70 POMK CFAP61 TFDP2
POP1 MARCKSL1 MEGF8 TNPO2 CHID1 PGF PANK4 SLC25A11 ZNF70 EIF2B5 PUSL1 PIDD1 MICOS13 BORCS8 JPT1 ICAM5 MIR3615 TOMM22 PHF13 CFAP44 GLDC TUT1 SNN CAMKK1 SPEG
SUPT16H MAMSTR GPHN C19orf47 ANK3 ZNF785 BRD9 USE1 NAPA-AS1 ARHGEF2 LONP1 GDAP1 SYNGR1 ZNF343 SCAF1 FGFBP3 DBN1 COBLL1 SRGAP2 FBXO42 MDC1 EIF3G FAM219A IFT70A PIN1
ZNF691 DEAF1 NDUFA3 TBCB ABTB2 ATP6V0E2 SLC25A15 EXOSC4 GPRASP2 JAG2 KAT5 H1-10 NRXN2 SCAND1 SAE1 XAB2 UBQLN4 CEP85 ZNF45 SRCIN1 APBB1 EPN2 NHERF1 PSMB5 DRD4
LRFN1 CDH26 FLRT1 COA7 MYBBP1A TRMT1 MCM2 MMP24 PXYLP1 CACNA2D2 FIZ1 CHRNA3 STXBP5L TGFB3 MAP2K7 MIF KDM1B GUSBP15 MIF-AS1 BCS1L AS3MT TIAM1 HNRNPUL1 DAZAP1 MRPL12
ZNF142 MIER2 NTHL1 ZFTA C8orf82 NDUFS2 LRRC41 IGSF9 ADGRL1 MIR3940 MYL6B VASH1 ZNF764 CAP2 USP13 GNAZ USP22 RGL1 ABCA3 H2AC20 ZNF513 NUP155 ELAVL1 AKAP8L TRIM9
URB2 SAP130 PPP2R5B TTC5 SARM1 TPGS1 PLEKHO1 MRPS30 XPO5 RNFT2 DAXX NAA38 LRP3 RBM20 UBE2F-SCLY NIM1K DVL3 LOC646999 SLC13A4 USP2 NACAD LRATD2 LIG1 U2AF2 EFR3B
UQCR11 H1-10-AS1 GRIK1 DCAF15 PRPF31 SCML2 PARP1 SMAP1 C1orf53 HSD17B10 GTPBP1 DGAT2 HNRNPD CIC MEGF11 UCKL1 MAU2 NUMA1 TMEM259 CCAR2 ERC1 LOC100506257 OGFOD3 MTCL3 SRM
TMTC2 USP5 ATAT1 KLF16 RNF41 CAD GNG4 POLR1B CAPRIN1 PRCC CRAMP1 IPO9 TSC2 LOC283588 FASN OAS1 MEX3A MIR621 KDM4A CAMK2N2 APBA1 MRPL20 THAP3 ZNF575 NDUFS6
ZNF112 ZNHIT2 PACC1 METTL13 INTS5 ADAT3 LOC100507373 MAGI3 NFIX CC2D1A PSTPIP1 FKRP CCT5 ADGRF3 KMT2B TACR2 ARF2P TMED8 EVL SLX4 TET3 SGSM2 ZNF784 AP1B1 TRAPPC12
CELF3 ZBED3 GCN1 FXR2 RAVER1 POLD2 ABCB6 PPFIA3 LOC401010 CLASRP C19orf48P SPTBN4 CDH24 CYP2D6 TONSL PCCB SKOR1 PDE8B SIPA1L3 MED12 PSD PFDN2 SAMD1 LOC100506870 GNB3
CDKN2C ARHGEF25 BAZ1A NOP9 KCNC4 CCNF ACOT2 CDON BORCS7-ASMT SEZ6L2 EIF4G1 ERCC1 PER3 MDP1 THAP7-AS1 ZNF628 TBCC INKA2 XRCC3 POU6F1 RBM4 CHD3 APEX1 P2RY11 RPAP1
RTN4R NONO CXXC1 IMP4 VCP GLCE AARS2 ZSCAN22 BICD1 PSMC4 TTYH2 SRRT CDK5R1 KCTD15 NR2C2AP PDGFC BACH2 ATN1 UCK2 FOXRED2 TRMT112 XRCC1 RITA1 KLHL8 RUVBL1
TMEM161A ZNF576 SMARCB1 CCDC28B POLDIP3 ANKH KIF5A B4GALNT1 NDUFA13 TEAD2 GPSM1 PDXP EIF4EBP1 SLC46A1 EIF2B4 BRME1 VPS51 LSM7 SF3B4 P3H3 LZTS3 TTC7B ZNF362 GPATCH4 GPM6B
TPPP CEMIP CACTIN SIK2 CRKL ABCF1 C19orf73 MAP1B TSPAN7 EGLN2 KDM4B RIOX1 GNAO1 SLC26A10P CLPTM1L ZXDA DNAJC11 PNKP LOC100507437 SSRP1 LURAP1L FAM171A2 ALKBH2 DACT3 NABP2
NCDN RTN3 TMEM121B SRGAP2B ILKAP ALYREF ZNF384 DFFB SCAMP5 NCAPD3 DHRS4-AS1 KLHL22 APBA3 GSE1 FAM117B RNF126 PELP1 NME4 NAPB SLC35E2B STIP1 C19orf25 HNRNPA2B1 YLPM1 ZMIZ1
HSPB6 TMEM170B FUS C19orf53 GPLD1 ZEB1 SUGP1 SLC2A13 ATL1 STMN3 BABAM1 BYSL CD320 PQBP1 CSNK1G2 CALM1 AP1M1 SF3B2 BCAT2 ITIH4 GNB1L EML6 CRIP2 NUP98 PLEKHM2
MEA1 WDFY3 ZNF444 SKP2 CHTF18 LTBP3 USP49 SIK3 ZMYM3 DFFA CHRM4 RXRB MMACHC LRP5L ZBTB46 ZNF326 TRIM36 ZNF629 LMNB1 DIRAS1 ATAD3A GDI1 RHBDD3 AMPD1 RUNDC3A
SHB STAC2 SUPT5H SNORD33 MOB2 GNB1 NUDT1 DDN ZNF774 OSBPL6 PUS3 OSBP2 UHRF1 LRRC74BNL STX1A BTBD9 SCAMP3 UQCR10 MCC RAB12 UQCC3 DPYSL3 KMT5C YEATS2 MIR1909
UCKL1-AS1 YTHDF2 POLR1G SIRT6 BCL7A PLCH2 C1orf74 SF1 DUS3L RNPC3 SNORD23 PDRG1 TIMELESS PRRT2 KIF18B SMARCC2 EIF4G3 SPTBN2 LMO4 GAREM2 EPS15L1 KRABD2 LOC171391 NOP2 EMID1
CBARP TMEM177 ARMCX5 NHLH1 RAD54L RPS11 PRMT5 TRIR KHDRBS1 TMEM151B DDX24 ESPL1 YJU2 RAD52 PPM1E MAP3K7CL NCKAP5L SLC25A53 PRPF8 RHOT2 KIF13A RAD1 SHOX2 SH3PXD2B AKT1S1
NCAPH2 AFF1 GNE POLR2D FAAP20 SH3GL1 HIRA MRI1 RPS19 LOC100507564 ZNF221 PDE3B SEMA6A PRPH CCDC157 PI4KA GNL1 VPS26B U2AF1 BRAT1 ZSCAN2 UBA52 UBOX5-AS1 SBF2 THBS3
LRFN4 LINC01176 MEX3D ADNP CHAF1B IL17D APLN ZNF282 HUWE1 PSMD8 CDIP1 SEMA4F ZBTB48 COQ8A IQCC OCRL RING1 MN1 ADIPOR2 LNX1 MTCL2 NUCLEOLIN ACOT1 RPUSD4 PPP2R1A
BEX3 MAP4K2 TRIM45 ARFGAP2 IL4I1 PPP1R10 GPKOW TLCD5 BLMH TCP11L1 MADD SYT7 IGHMBP2 B4GALT3 SCG2 CACTIN-AS1 KLC1 RALGAPA1 DDA1 OSGEP CREBBP SPRYD4 ENTREP3 WIZ SLC37A4
ZFYVE9 LSM10 SELENOH AP2A2 MRPL54 RNF214 PAF1 E2F1 KIDINS220 ZNF408 EFNA5 ZNF562 MED25 FAR2 CLCC1 SLC29A4 ZNF202 SNRPD2 MTOR PFDN6 ERI3 PLEKHG4 GTSE1-DT NASP USF1
CD101 CRADD SSBP3 ENO1 PARP2 SERBP1 ACIN1 C1QTNF3 SFI1 ZNF668 PSPC1 RCOR2 GART RAB4B-EGLN2 PCBP1 MDN1 ZNF771 ADAM22 ARHGEF9 EFNB3 PRUNE1 TCF20 UNC5B ZNF783 LOC148413
GPR19 POLR2G TUBB2B WDR74 ATP6V0E2-AS1 RRP1 UBQLN2 MOAP1 OPRL1 WDTC1 SMARCA2 ZNF532 HCN2 MCRIP1 PABPN1

Low expression (461):
CBLN3, GALT, SLMAP, IQCH, SNX14, CATIP, SPTLC1, KATNBL1P6, HEXA-AS1, DENND1A, VPS35, GPAM, IRF2, TMF1, PLCG2, CD99P1, TNFSF4, KSR1, CFAP70, ATE1, PDCD10, TRIM13, LOC644936, GCC2, KHNYN,
H4C3, CCDC154, NOXRED1, MT1F, USP8, LOC645405, TUT7, CASP7, PCNP, TYW5, CDC16, LOC283038, MKLN1, GYG1, ZCWPW2, LCAT, PIGV, AAGAB, TMEM87A, R3HCC1L, LOC100289495, DLD, SLC2A1-DT, DNAJC25, SNX13,
RBM18, UNC50, NPIPB4, APOL2, STYXL1, CAPZA2, WIPI1, PURA, GOLT1B, RPP14, C1QTNF6, SETX, PKD1L2, HMGN2P46, CCT6B, RAB5A, CCDC69, ABITRAM, TBC1D23, VPS29, VPS26A, FES, CCDC191, BCL7B, NT5C1B,
PPARA, C8G, DHX32, CFAP184, ZNF487, TAPBP, ERAP1, KCNRG, LHPP, ZNF442, SLC12A4, TRPM7, ABCG5, FBXL3, B3GNT2, NRBF2, C10orf143, ITPR2, TBL2, DIS3, ANAPC16, ERBIN, ATP6V1G1, ZNF563, PATL2,
HSDL2, TCAF2, SENP8, PIBF1, ZNF611, PMS2P2, CD274, TSLIG2, KRABD5, CFAP69, HPS3, PNPLA8, TM9SF3, LRRC37A6P, AKTIP, CBLL1, ASCC1, FGD5-AS1, SEC62, LOC642441, SREK1IP1, TRIM14, FKTN, KLLN, ABHD13,
ZNF83, MIR635, SPACA9, DLEC1, DCST2, ITGA6, FAM204A, LZTFL1, SNORA50A, GGACT, IBTK, MIRLET7D, APH1B, ARL8B, C9orf85, ESPN, SBDSP1, OGA, APOL3, EHD4, CLN5, DPH3, RASGRF1, CUL4A, WWP1,
KRCC1, PLEKHA2, CP, LINC-PINT, PP2D1, GRIP2, FRAT1, CMTM6, STX17, ZNF33B, SLC71A2, DMC1, WASHC4, LIG4, CCT6A, ERP44, CCDC66, STN1, DNAI7, NFE2, C4orf36, LMLN, AKAP7, CENPQ, PRICKLE3,
ZC3HAV1, COG5, DECR1, NFIL3, FMO4, SLC35B3, LOC646778, TMEM87B, RCCD1, TAP2, LOC730257, TLL2, MKNK1, CFLAR-AS1, ANPEP, DUSP22, DAZAP2, BET1, EIF4H, NCKAP1L, RARS2, SERPINI1, ZNF578, HMGA1P4, SLC30A4,
STPG1, CREBRF, SHOC2, ARPC3, APOBEC3F, DYNC2LI1, MRRF, ALG2, GOT2, PLAAT4, GOLGA5, THUMPD3-AS1, SLC30A6, STX18, LRRFIP1, CNEP1R1, TGDS, TXN, ACOT9, FAM227B, KRIT1, PER1, NMRK1, MEIG1, TTC16,
PGBD3, ANXA7, MKNK1-AS1, AIDA, BBS2, THBS2, WDR38, RBM43, SLC24A1, PSMB8-AS1, ODF2L, NCOA4, LINC03124, PEX11G, AUH, PTENP1, LRRFIP2, FAM149B1, SHFL, ARHGEF7, ZNF321P, TNXB, SLC9D1, POC1B-GALNT4, PDCD6IP,
TMEM232, CCDC174, P4HA1, FANK1, DPP8, ALG1L2, HMMR, STX7, ISCU, PCID2, S100A1, MLYCD, WAPL, PAQR7, ORAI3, TMEM116, MALINC1, HLA-C, ABCC6, GPR108, UBXN4, TAOK3, SAR1A, PFN4, RALB,
PTPRE, ZCCHC9, PPP1CB, APBB2, MYO1F, FBXO15, SH3TC1, PCBD1, ZNF701, FAM81A, CD164, EIF2S2, OTUD1, MINDY4, GALNT4, LOC100507033, RBL2, NPC2, INMT-MINDY4, ATG5, DUS4L, TRIM21, PTPN12, UGGT2, CPM,
FLJ37035, NBR2, MUC3A, DNAAF10, IL6ST, RAB43, KIF20B, SACM1L, AK8, EDEM1, DRC9, LAMP1, NBN, ZCRB1, WNK4, DNAJC25-GNG10, PPM1K, FAM133B, CRBN, NOL8, RBKS, BLOC1S6, DIAPH3, COMMD6, DTX3L,
AGA, C9orf43, FGFR1OP2, PYROXD1, DENND10P1, CFLAR, TENT2, NEK11, BORA, LOC653739, TCAIM, AMD1, SHISAL2B, ERCC5, CTNNAL1, PSMD7, FNIP1, CALCOCO2, MITD1, ZNF808, TAP1, MIR4709, HERC4, TMEM120A, CDRT4,
SEMA4B, GHITM, MAT2B, NFKBIZ, TMEM39A, PARP9, CEP41, RPAP3, BUD23, ING1, MT-TS1, SERTAD2, LOC100130746, IGIP, STK24, AKAP3, DTX2P1-UPK3BP1-PMS2P11, WASHC3, SLC31A1, GNAI2, CIRSR, ATG7, RNF39, MYL12A, RAB36,
ANKIB1, CHMP1B, HOMEZ, DNAJC3, SHISA5, RALGPS2, CATSPERE, DTX2, TRIM56, BCCIP, KLHDC1, ARPC4-TTLL3, LOC100129534, CHURC1, SEC11A, CFAP57, DORIP1, GLB1, NOTCH2, DEXI, RHBDF2, SLC22A20P, BMS1, ZNF816-ZNF321P, APLF,
COPZ1, IL15, ZNF44, USP53, PIGG, ITFG1, UROS, CARS2, MAPKAP1, TTC7A, CSNK2A2, NBPF10, MRS2, SSC4D, LYRM9, HLA-E, CXorf38, ALDH4A1, PGM3, GOLGB1, PPCS, ZNF468, RGS3, ZNF600, DTWD1,
PSME3IP1, TRAF1, CCDC30, MIR3153, MYL5, GOLGA4, MTHFD1L, PIEZO1, RHBDD2, TRAF3IP2, DNAJB12, RAB3GAP1, TTC23, MYD88, KDELR3, MYO1E, IFITM10, ZNF888, POLD4, B2M, ZNF252P, COPS2, WAC-AS1, TDRD3, APOBEC3D,
MAP1LC3B, UGP2, SWI5, CEP112, SLC16A13, MRPL45P2, GSTO1, EFCAB14, PSMB9, ZNF75D, RAD23B
